ACOT13 (Homo sapiens): relations recorded in curated interaction databases

ACOT13 interacts with ATIC (BioGRID) [PMID 26344197]; BIRC3 (BioGRID) [PMID 30948266]; CDK2 (BioGRID) [PMID 21319273]; CMPK1 (BioGRID) [PMID 26344197]; CRYZ (BioGRID) [PMID 31536960]; DBT (BioGRID) [PMID 33961781]; DPF2 (BioGRID) [PMID 28533407]; ECI2 (BioGRID) [PMID 22939629]; EZH2 (BioGRID) [PMID 36517590]; FN1 (IntAct/BioGRID) [PMID 19738201]; HNF4A (BIND) [PMID 14988562]; IKBKE (IntAct) [PMID 17353931]; KAT5 (IntAct) [PMID 32814053]; KLC2 (BioGRID) [PMID 22939629]; KPNA2 (BioGRID) [PMID 26344197]; LMAN2L (BioGRID) [PMID 26344197]; LMO3 (IntAct) [PMID 32814053]; MCC (IntAct) [PMID 17353931]; MYDGF (IntAct/BioGRID) [PMID 32296183]; NDUFAF2 (BioGRID) [PMID 22939629]; NDUFS3 (BioGRID) [PMID 27499296]; NLN (BioGRID) [PMID 35831314]; NTAQ1 (IntAct/BioGRID) [PMID 32296183]; NUP214 (BioGRID) [PMID 22939629]; OBSCN (BioGRID) [PMID 31536960].
ACOT13 interacts with PCTP (BioGRID) [PMID 17704541]; PDIA6 (BioGRID) [PMID 26344197]; PDLIM7 (BioGRID) [PMID 35831314]; PTPA (BioGRID) [PMID 26344197]; PUS7 (BioGRID) [PMID 26344197]; RAB31 (BioGRID) [PMID 22939629]; RAF1 (BioGRID) [PMID 36244648]; RBBP6 (IntAct/BioGRID) [PMID 18230642, 18624398]; SBDS (BioGRID) [PMID 22939629]; SETDB1 (IntAct) [PMID 32814053]; SNU13 (BioGRID) [PMID 26344197]; SPG21 (IntAct/BioGRID) [PMID 32296183]; TNN (BioGRID) [PMID 26344197]; TRIM25 (BioGRID) [PMID 29117863]; TRIM67 (BioGRID) [PMID 36215168]; TRNT1 (BioGRID) [PMID 26344197]; TSFM (BioGRID) [PMID 22939629]; UBE2N (BioGRID) [PMID 26344197]; YWHAG (IntAct) [PMID 32814053]; ZMYM2 (BioGRID) [PMID 33961781]; ZRANB1 (BioGRID) [PMID 35944360].